Organism: Danio rerio
Source: FishEnrichr library Phenotype GeneRIF Predicted zscore
Set type: genes predicted for the term from their co-expression with genes already linked to it

Genes (96):
- ajuba (ajuba LIM protein)
- alcamb (activated leukocyte cell adhesion molecule b)
- arf1 (ARF GTPase 1)
- arxa (aristaless related homeobox a)
- ascl1b (achaete-scute family bHLH transcription factor 1b)
- barx1 (BARX homeobox 1)
- boc (BOC cell adhesion associated, oncogene regulated)
- ccndx (cyclin Dx)
- cdh2 (cadherin 2, type 1, N-cadherin (neuronal))
- cdkn1ca (cyclin dependent kinase inhibitor 1Ca)
- cdon (cell adhesion associated, oncogene regulated)
- cemip2 (cell migration inducing hyaluronidase 2)
- cers2b (ceramide synthase 2b)
- col18a1a (collagen type XVIII alpha 1 chain a)
- col4a5 (collagen type IV alpha 5 chain)
- col4a6 (collagen, type IV, alpha 6)
- dag1 (dystroglycan 1)
- dbx1b (developing brain homeobox 1b)
- dla (deltaA)
- dld (deltaD)
- dlx1a (distal-less homeobox 1a)
- e2f7 (E2F transcription factor 7)
- epha4a (eph receptor A4a)
- ephb4b (eph receptor B4b)
- ewsr1a (EWS RNA binding protein 1a)
- fbn3 (fibrillin 3)
- fgf3 (fibroblast growth factor 3)
- fgfr1a (fibroblast growth factor receptor 1a)
- fgfr2 (fibroblast growth factor receptor 2)
- foxc1a (forkhead box C1a)
- fras1 (Fraser extracellular matrix complex subunit 1)
- frem1b (Fras1 related extracellular matrix 1b)
- frem3 (Fras1 related extracellular matrix 3)
- fzd7a (frizzled class receptor 7a)
- gbx2 (gastrulation brain homeobox 2)
- gja2 (gap junction protein, alpha 2)
- gli1 (GLI family zinc finger 1)
- gli2a (GLI family zinc finger 2a)
- gli2b (GLI family zinc finger 2b)
- gpc4 (glypican 4)
- greb1 (growth regulating estrogen receptor binding 1)
- hapln1a (hyaluronan and proteoglycan link protein 1a)
- hdac1 (histone deacetylase 1)
- her8a (hairy-related 8a)
- hey1 (hes related family bHLH transcription factor with YRPW motif 1)
- hoxb1a (homeobox B1a)
- hoxb8a (homeobox B8a)
- hoxd4a (homeobox D4a)
- id1 (inhibitor of DNA binding 1, HLH protein)
- igf2bp1 (insulin like growth factor 2 mRNA binding protein 1)
- isl2a (ISL LIM homeobox 2a)
- lama1 (laminin subunit alpha 1)
- lamb1a (laminin subunit beta 1a)
- lfng (LFNG O-fucosylpeptide 3-beta-N-acetylglucosaminyltransferase)
- mdka (midkine a)
- meis1b (Meis homeobox 1 b)
- meis3 (myeloid ecotropic viral integration site 3)
- meox1 (mesenchyme homeobox 1)
- myf5 (myogenic factor 5)
- neurog1 (neurogenin 1)
- nkx6-1 (NK6 homeobox 1)
- nkx6-2 (NK6 homeobox 2)
- nog1 (noggin 1)
- notch3 (notch receptor 3)
- nr2f1a (nuclear receptor subfamily 2, group F, member 1a)
- olig4 (oligodendrocyte transcription factor 4)
- pax3b (paired box 3b)
- pcdh18b (protocadherin 18b)
- plod1a (procollagen-lysine, 2-oxoglutarate 5-dioxygenase 1a)
- pou3f2b (POU class 3 homeobox 2b)
- prdm12b (PR domain containing 12b)
- prtgb (protogenin homolog b (Gallus gallus))
- ptch2 (patched 2)
- rad21a (RAD21 cohesin complex component a)
- rbmx (RNA binding motif protein X-linked)
- sae1 (SUMO1 activating enzyme subunit 1)
- sec31a (SEC31 homolog A, COPII coat complex component)
- serpinh1b (serpin peptidase inhibitor, clade H (heat shock protein 47), member 1b)
- smarca4a (SWI/SNF related BAF chromatin remodeling complex subunit ATPase 4a)
- smarcc1a (SWI/SNF related BAF chromatin remodeling complex subunit C1a)
- smo (smoothened, frizzled class receptor)
- smyhc1 (slow myosin heavy chain 1)
- sox11a (SRY-box transcription factor 11a)
- sox2 (SRY-box transcription factor 2)
- sox21a (SRY-box transcription factor 21a)
- sulf1 (sulfatase 1)
- tfap2a (transcription factor AP-2 alpha)
- tnnt2c (troponin T2c, cardiac)
- tnnt3a (troponin T type 3a (skeletal, fast))
- ube2ib (ubiquitin-conjugating enzyme E2Ib)
- wnt3a (wingless-type MMTV integration site family, member 3A)
- wnt5b (wingless-type MMTV integration site family, member 5b)
- yap1 (Yes1 associated transcriptional regulator)
- ybx1 (Y box binding protein 1)
- zbtb16a (zinc finger and BTB domain containing 16a)
- znf503 (zinc finger protein 503)

Set: parasympathetic nervous system development
